Gene list: TG(20:2n6/22:0/20:4(5Z,8Z,11Z,14Z))
Species: Homo sapiens
Database: Harmonizome dataset HMDB Metabolites of Enzymes
Link: http://www.hmdb.ca/metabolites/HMDB53331
Set type: metabolite
Association: protein-metabolite associations by manual literature curation
Measurement: association by literature curation

Genes (34):
LIPA, APOA1, PNLIPRP2, CPT2, APOC3, MOGAT2, MTTP, CEL, LIPG, CES1, PNPLA4, MOGAT1, CPT1A, PNLIP, LIPC, CETP, APOB, MOGAT3, PNLIPRP1, DGAT1, CPT1B, LPL, PNPLA3, LIPF, PLB1,
CD36, P4HB, DGAT2, MGLL, SLC27A1, LIPE, APOA5, APOE, APOA4
